antineutrophil
Homo sapiens, Harmonizome dataset GeneRIF Biological Term Annotations

Set type: biological term
Association: gene-biological term associations from literature-supported statements describing functions of genes
Measurement: association by literature curation

Genes (14):
- CRP (C-reactive protein)
- FCGR2B (Fc gamma receptor IIb)
- FCGR3B (Fc gamma receptor IIIb)
- HLA-DRB1 (major histocompatibility complex, class II, DR beta 1)
- HMGB1 (high mobility group box 1)
- IL10 (interleukin 10)
- IL18 (interleukin 18)
- IL1R1 (interleukin 1 receptor type 1)
- MPO (myeloperoxidase)
- PRTN3 (proteinase 3)
- PTPN22 (protein tyrosine phosphatase non-receptor type 22)
- TLR9 (toll like receptor 9)
- TNFRSF1A (TNF receptor superfamily member 1A)
- TRAF2 (TNF receptor associated factor 2)
